# insulin receptor binding (GO:0005158)

Organism: Drosophila melanogaster
Source: FlyEnrichr library GO Molecular Function 2018
Set type: genes annotated to a Gene Ontology molecular function

Genes (11):
chico, dock, Elp6, Ilp1, Ilp2, Ilp3, Ilp4, Ilp5, Ilp6, Ilp7, Ilp8
